TMC7 (Homo sapiens): relations recorded in curated interaction databases

TMC7 interacts with CIB1 (IntAct/BioGRID) [PMID 28514442, 33961781]; DDX39A (BioGRID) [PMID 32393512]; EEF1G (IntAct/BioGRID) [PMID 30021884]; HLCS (IntAct/BioGRID) [PMID 28514442, 33961781]; PRKN (BioGRID) [PMID 35256949]; PSMD11 (IntAct/BioGRID) [PMID 28514442]; ZFAND2B (IntAct/BioGRID) [PMID 28514442, 33961781].